Organism: Homo sapiens
Source: Enrichr library DepMap WG CRISPR Screens Broad CellLines 2019
Set type: genes whose CRISPR knockout reduces the fitness of a cancer cell line
Resource: https://depmap.org/

Genes (344):
ABR, ACSL3, ADNP, AGBL4, AKAP7, ALG8, ALX1, ALX3, AMBRA1, AMER2, AMFR, ANKRD30B, ANKS6, AP3M2, ARID1B, ARID2, ARID3A, ARV1, ASTN1, ATP23, BACC1, BBLN, BBOF1, BICD1, BLOC1S2,
BOLA1, BORCS5, BRD2, BTAF1, C1orf50, C1orf52, C1orf74, C6orf15, C8orf33, CARD11, CBLN1, CCDC106, CCDC12, CCDC144A, CCDC30, CCSAP, CDC50A, CDV3, CDYL, CEACAM6, CEBPD, CENPF, CENPO, CEP135, CEP55,
CFAP300, CFAP77, CHLSN, CHRAC1, CHTF18, CHTOP, CIART, CITED2, CNIH1, COA5, COA6, COG5, COG6, COX10, CRISP1, CRYBA4, CSDE1, CTAGE9, CTBP2, CUL7, CYB561, CYB5R4, CYP26A1, DCPS, DDX19B,
DENND2C, DHX29, DMRTA2, DNAAF5, DNAJA1, DNM3, DOCK6, DPYS, DUOXA2, DUSP22, DYNLT1, ECT2L, ELOA, ELOVL1, ELP4, EMP2, EPC1, EPC2, EPM2A, EPM2AIP1, EXT1, FAIM, FBXW11, FETUB, FH,
FIS1, FLYWCH1, FOXC2, FOXL2, FOXN4, FOXRED1, FRG1, FSAF1, GART, GIGYF1, GLRX3, GNPNAT1, GON4L, GPATCH8, GPR137B, GRINA, GSTA2, GTF2H2, H1-3, H1-7, H2BC15, H2BC18, H2BC21, H3C1, H3C2,
HAPLN2, HCRTR1, HDAC4, HLA-A, HLA-G, HOXC11, HOXD10, HOXD11, ICMT, IFNLR1, IGF2BP2, IHO1, IRS2, IRX3, ITGAV, KCNC1, KCTD10, KIF18B, KIF22, KIF2C, KLHDC8A, KMT2B, KNTC1, KPNA6, KRAS,
KRT17, KRTAP1-5, KRTAP5-9, L3MBTL1, LAMA4, LARP1, LARP4, LCN10, LHX4, LINC02897, LRRC1, LRRC15, LSM10, LYSMD1, LYZL4, MAEA, MAG, MAP2K7, MAPK1, MAPK12, MARCKS, MAST3, MDM2, MED25, MEX3A,
MLLT11, MMP10, MOK, MPC2, MRPL22, MRPL24, MRPS2, MRTFA, MSANTD2, MSL2, MTCL3, MTRNR2L6, MYCBPAP, MYG1, MYH11, MYL6B, MYO1D, NAGLU, NCOA4, NDUFAF5, NDUFAF7, NDUFB3, NDUFS4, NELL2, NFATC2IP,
NISCH, NME5, NPAS4, NPIPB5, NPM3, NRBF2, NTAN1, OGFOD1, OLIG3, OR1E2, OR2A4, OR8A1, OST4, OTOR, OVCA2, OVOL2, PALB2, PANK3, PARN, PCDH10, PCDH20, PDCD6IP, PDCL, PDE1C, PDHA2,
PDSS2, PER2, PEX6, PIK3CA, PLEKHN1, PLN, PNRC2, POLQ, PON2, PPFIA2, PPM1G, PPP1CC, PPP6R2, PRKCZ, PRKG2, PRODH, PROK2, PRX, PSPC1, PTAR1, PXYLP1, RAB4A, RAD1, RANBP3, RARRES2,
RAX2, RBM43, RBX1, RCOR2, RELA, REXO2, RFFL, RFX5, RHEB, RILPL2, RNF17, RNF39, RPE65, RPS10, S100A11, SAMD12, SATB1, SCRT1, SEMA3F, SET, SGPP1, SH3RF2, SHC4, SHLD1, SLC12A8,
SLC20A2, SLC22A23, SLC35G6, SLC3A2, SLC71A1, SLC9D1, SLK, SLMAP, SMAGP, SMUG1, SNRPB2, SOX15, SPRING1, SPRYD4, SSB, SSH1, ST20, STAMBP, STK3, STN1, SUCO, TAF11, TAF12, TAF13, TAS2R10,
TEF, TFDP2, TM7SF2, TM9SF2, TMCO1, TMEM200B, TMEM64, TMEM9B, TMT1A, TNXB, TPH2, TPM2, TREML2, TRIM35, TRIP13, TRIP6, TRMT1L, TUBA1A, TUBD1, TULP4, TYMS, UAP1, UBE4B, UBFD1, UBN2,
UBR2, UCHL5, USF1, WBP1L, WDR83, WWTR1, YAF2, ZC3HC1, ZNF133, ZNF174, ZNF254, ZNF273, ZNF397, ZNF551, ZNF577, ZNF593, ZNF613, ZNF629, ZZEF1

Gene list: TC-138
